Organism: Mus musculus
Source: miEAA, miRTarBase mature

microRNAs (3):
mmu-miR-15a-5p, mmu-miR-335-3p, mmu-miR-34b-5p

microRNA set: Chka
